Pituitary adenomas
Homo sapiens, miEAA, MNDR precursor

microRNAs (17):
hsa-mir-1180, hsa-mir-1236, hsa-mir-1247, hsa-mir-1287, hsa-mir-511, hsa-mir-545, hsa-mir-582, hsa-mir-589, hsa-mir-600, hsa-mir-611, hsa-mir-619, hsa-mir-627, hsa-mir-635, hsa-mir-641, hsa-mir-654, hsa-mir-769, hsa-mir-935
